Organism: Danio rerio
Source: Gene Ontology annotations
Aspect: biological process
Evidence codes: IMP mutant phenotype

Genes annotated directly (3):
- myod1 (myogenic differentiation 1): acts upstream of or within, IMP PMID:17007832
- tbx1 (T-box transcription factor 1): acts upstream of or within, IMP PMID:19409884
- six1b (SIX homeobox 1b): acts upstream of or within, IMP PMID:19409884

GO term: chordate pharyngeal muscle development
The process whose specific outcome is the progression of the pharyngeal muscle over time, from its formation to the mature structure. A pharyngeal muscle is any muscle that forms part of the pharynx.
Identifier: GO:0043282
Parent terms: is a muscle organ development; part of chordate pharynx development
